Preprophase band
Homo sapiens, Enrichr library Jensen COMPARTMENTS

Set type: proteins located in a subcellular compartment
Resource: http://compartments.jensenlab.org/

Genes (31):
MAP3K4, FMN1, RANGAP1, TUBGCP2, CALM2, GZMM, CIPC, ADD1, CALM3, CLASRP, DCD, CSAD, KDELR1, CCNB2, KDM5D, THOC2, CALM1, MAP4, VPS72, TERF1, TTL, CSN3, CLASP1, TUBGCP3, KIN,
PTPA, MAN1B1, KIF11, CLIP1, CDK1, PSMD4
